Organism: Mus musculus
Source: miEAA, GO Annotations indirect mature

microRNAs (3):
mmu-miR-324-3p, mmu-let-7b-5p, mmu-miR-181a-5p

microRNA set: GAIT complex (GO:0097452)
